Organism: Homo sapiens
Source: ChEA3, GTEx co-expression library
Content: the 300 genes whose expression follows the factor's most closely across GTEx samples

Co-expressed genes (300):
FOXO3, KLF9, FKBP5, KLF15, SUN2, ZFHX3, MEF2D, PIK3CA, ARID5B, MMGT1, ZBTB8A, FOXO1, DIAPH2, TSC22D3, CALCOCO2, MKLN1, MBNL1, ZFAND5, TOB2, HBP1, JAK2, STAG1, TNS1, FOXN3, ARRDC2,
FBXL3, CAPN7, NFIC, FOXJ2, LATS2, MED13L, CDYL, ARHGAP10, ROCK2, PTPRG, WDR70, HIPK3, SETD7, CSPG4, SETMAR, MAVS, TMTC1, MAP7D3, SYF2, FHIP2A, CCDC107, SBDS, TAF5L, TASP1, AASS,
MID2, SEC24B, PDK4, LAMC1-AS1, ANGPTL1, IMMP2L, TBX15, ROCK1, NAF1, KIF13A, CHRAC1, CDC5L, SLC7A6, PPP1CB, HOXC-AS1, DDX19A, ANO6, PTPN14, ZNF343, TMEM170A, ATOH8, FTX, GALNT15, LINC02242, NSMCE2,
KLHL20, PRXL2C, ZNF791, CRTC3, PRKG1, WHAMM, RBMS3, SETBP1, FHL1, GPN3, GLUD1P3, SPSB1, SLC19A2, PER1, RAP2C-AS1, MBNL1-AS1, EPC2, NEXN, PIK3R1, TAF3, SOX13, MCPH1, LAMA2, ARNT, MOCS1,
ABRAXAS1, ESYT2, BECN1, EPS8, TTF1, JADE1, SPEN, SH3RF3, PAFAH1B3, TMEM43, YPEL2, EVC2, STXBP4, ATXN1L, OSTM1, NBEAL1, MITF, KLHL21, ZNF322, FBXO42, ATF7, OSBPL9, SMYD4, IRS2, RBPMS-AS1,
SLAIN2, PITPNB, PNRC1, ZNF407, B3GALNT2, NR1H2, KLHL26, HYKK, TLN1, USP39, ADCY9, ATL3, HOXC9, LINC01352, RAI2, TANGO6, SMAD4, ERRFI1, PARD3B, PPP3CC, ABCB8, UBE2Q2P1, PHF20, LDLRAD2, BNIP2,
MT1X, FYCO1, PSME3IP1, PPM1B, MYCBP2-AS1, ZC3H7A, HSBP1, TSTD2, SGCA, CWF19L2, AFF1, UBA2, TTC33, CDKAL1, KANSL1L, TPM2, RERE, ZNF383, CCN5, CDC73, PRDM11, PCGF6, VCL, LPP, CALCOCO1,
UGGT2, PHC3, KCTD9, LINC01376, ZSCAN21, AP4E1, TGFBR3, SSR4P1, MOB2, SESN1, MAP3K20, MEF2A, LMOD1, EOGT, CDC37L1, YAP1, TOR1AIP1, FHL5, GINM1, HOXA7, GEMIN5, CLIC4, NODAL, COPZ2, EIF4EBP2,
HLX-AS1, AMOTL1, PTPA, CLIP1, CSDE1, POLR3GL, COPS2, PRKRA, CHURC1, DHX29, BRD3, PRXL2B, TNS2, SIRT1, EEIG1, SYNC, ADPRM, PCDHB11, SAMHD1, LINC00222, BRF2, AAR2, FGF13-AS1, NFIL3, HSPG2,
TRIM52-AS1, HRCT1, GREB1L, APOOL, PLEKHF1, EVL, ZNF70, SMG1P5, ADAMTS9-AS2, DYM, SPEG, CPED1, RIC1, DMD, SNORA31B, RAB21, MCAM, TMEM38B, INTS12, PABIR1, FIBIN, ZCCHC2, PRKAB2, IPO7, SLC7A2,
VEZF1, ACOT9, OTUB1, RHOB, MAP4K3, DENND6A, MIF4GD, ASH1L, MAP3K13, PRELP, SATL1, PRPF18, RNF217, MTHFD2, GADD45A, COL4A2-AS1, CYP20A1, KDM3B, WBP4, HOXC10, LINC02185, ZNF703, SMG1P3, NID1, NFE2L1,
RNASEH1, GJA4, WBP1L, SORBS1, CNBP, EIPR1, SHPRH, UBR1, CHMP1B, BFAR, ERCC6L2, ABCC9, PRDX5, MSRB3, EHMT2, FBXO32, DENND6B, HIF3A, DDX59, DPH6, SSPN, RRN3, NKD1, ZNF778, ENY2

Transcription factor: ZBTB16 (zinc finger and BTB domain containing 16)
